ADAMTS16 (Homo sapiens): relations recorded in curated interaction databases

ADAMTS16 interacts with ARL11 (BioGRID) [PMID 35844135]; SERPINH1 (IntAct/BioGRID) [PMID 30021884]; TOP1 (IntAct/BioGRID) [PMID 30021884].